Megaloceros giganteus: curated Gene Ontology annotations
Source: UniProt-GOA
Evidence codes: ISS sequence or structural similarity

mitochondrial inner membrane (cellular component, GO:0005743)
- MT-CYB (Cytochrome b): located in, ISS
